regulation of ubiquitin-protein transferase activity (GO:0051438)
Mus musculus, miEAA, GO Annotations indirect mature

microRNAs (6):
- mmu-miR-26a-5p
- mmu-miR-149-5p
- mmu-miR-30e-5p
- mmu-miR-490-5p
- mmu-miR-19b-3p
- mmu-miR-324-3p
